Organism: Mus musculus
Source: miEAA, GO Annotations indirect mature

microRNAs (15):
mmu-miR-703, mmu-miR-466f-3p, mmu-miR-466i-3p, mmu-miR-324-3p, mmu-miR-466o-3p, mmu-miR-297a-5p, mmu-miR-568, mmu-miR-15a-5p, mmu-miR-664-3p, mmu-miR-136-5p, mmu-miR-329-3p, mmu-miR-466m-3p, mmu-miR-297b-5p, mmu-miR-297c-5p, mmu-miR-362-3p

microRNA set: transepithelial ammonium transport (GO:0070634)
